Organism: Homo sapiens
Source: miEAA, miRPathDB GO Biological process mature

microRNAs (2):
- hsa-miR-22-3p
- hsa-miR-128-1-5p

microRNA set: neural tube patterning
